# PD049985

Organism: Homo sapiens
Source: Probes & Drugs

Targets (19):
- CYP1A2 (cytochrome P450 family 1 subfamily A member 2): biochemical pActivity 5.0
- PMP22 (peripheral myelin protein 22): biochemical pActivity 4.67
- NFO: biochemical pActivity 4.95
- CYP3A4 (cytochrome P450 family 3 subfamily A member 4): biochemical pActivity 4.9
- ALDH1A1 (aldehyde dehydrogenase 1 family member A1): biochemical pActivity 4.5
- TSHR (thyroid stimulating hormone receptor): biochemical pActivity 4.4
- MAPK1 (mitogen-activated protein kinase 1): biochemical pActivity 4.4
- LEF: biochemical pActivity 4.6
- THPO (thrombopoietin): biochemical pActivity 4.9
- TP53 (tumor protein p53): biochemical pActivity 4.9
- KDM4E (lysine demethylase 4E): biochemical pActivity 4.5
- HPGD (15-hydroxyprostaglandin dehydrogenase): biochemical pActivity 4.65
- LMNA (lamin A/C): biochemical pActivity 4.97
- GLA (galactosidase alpha): biochemical pActivity 4.6
- KMT2A (lysine methyltransferase 2A): biochemical pActivity 4.55
- GMNN (geminin DNA replication inhibitor): biochemical pActivity 4.7
- CHRM1 (cholinergic receptor muscarinic 1): biochemical pActivity 4.75
- HSD17B10 (hydroxysteroid 17-beta dehydrogenase 10): biochemical pActivity 4.5
- CYP2D6 (cytochrome P450 family 2 subfamily D member 6 (gene/pseudogene)): biochemical pActivity 4.9
